Gene set: LINC01817
Species: Homo sapiens
Database: Enrichr library lncHUB lncRNA Co-Expression
Set type: genes whose expression correlates most with the named gene across public RNA-seq samples
Resource: https://amp.pharm.mssm.edu/lnchub/

Genes (100):
SLC36A1, NKAIN1, PLPP6, RAMP1, NMS, CENPN, CANT1, SAR1B, GLA, NAAA, AADAT, F3, UAP1, CAB39L, FOLH1, CACNA1D, GREB1, DHCR24, TECPR1, GBP7, CORIN, SURF4, TOR1A, MIA3, ACSL3,
H2BC26, UNC13B, RDH11, DAB1, ACACA, RORB, PDLIM5, NPY4R2, ABHD2, MAP9, ARHGEF26, TMEFF2, XPO6, CRYM, SIDT2, F5, ZNF473, SLC30A4, OR4N5, CD302, ALG2, STEAP4, NUDT9, GARIN5A, REXO2,
CAMK1, KLHL20, MSMB, RAB3B, SEC16A, TMEM268, ANKRD29, SOAT1, SERINC5, DMC1, ATP6V1G1, BHLHA15, GDF2, GABRG3, HERC3, HSD17B12, ZNF385B, RHOU, PCDH11Y, TRIM36, ADRA2A, ANGPTL2, SLC38A11, DLGAP2, ARMCX1,
BEND4, BORCS8-MEF2B, KLK3, CGA, GLO1, NPY4R, TRPM8, HOXB13, MCM7, SERPINA9, NFXL1, RPS6KC1, MEF2B, PPP3CA, CEACAM20, RLN1, USP9Y, TMC1, APOF, WNK2, TOR1B, H2BC21, KCNG3, STEAP2, SLC10A7
